Parathyroid hormone 1 receptor (PTH1R)
Therapeutic Target Database, successful target

Gene: PTH1R
Synonyms: Parathyroid hormone-related peptide (PTHRP); PTH1R; PTH/PTHrP type I receptor; PTH/PTHr receptor
Class: GPCR secretin
Function: This is a receptor for parathyroid hormone and for parathyroid hormone-related peptide. The activity of this receptor is mediated by G proteins which activate adenylyl cyclase and also a phosphatidylinositol-calcium second messenger system.

Drugs by highest clinical status
Approved: Abaloparatide (modulator)
Phase 1: PCO371 (agonist)
